Organism: Mus musculus
Source: Alliance of Genome Resources curated wild-type expression
Aspect: anatomical structure

Genes expressed here (9):
- Extl1 (exostosin-like glycosyltransferase 1): (TS21, RNA in situ) PMID:10878610
- Gli3 (GLI-Kruppel family member GLI3): (TS21, RNA in situ) PMID:1289066
- Gli2 (GLI-Kruppel family member GLI2): (TS21, RNA in situ) PMID:11472848
- Col2a1 (collagen, type II, alpha 1): (TS21, RNA in situ) PMID:12606286
- Ror2 (receptor tyrosine kinase-like orphan receptor 2): (TS21, knock-in reporter) PMID:10700182
- Irx1 (Iroquois homeobox 1): (TS21, RNA in situ) PMID:11472848
- Gli1 (GLI-Kruppel family member GLI1): (TS21, RNA in situ) PMID:11118883; (TS21, RNA in situ) PMID:11472848
- Ihh (Indian hedgehog): (TS21, RNA in situ) PMID:11118883
- Tsc22d1 (TSC22 domain family, member 1): (TS21, RNA in situ) PMID:10473130

Further genes annotated to more specific terms (2):
Rara, Sox9

Structure: metatarsus pre-cartilage condensation
Identifier: EMAPA:32956
Parent terms: is a hindlimb digit pre-cartilage condensation; part of hindlimb digit
Child terms with annotated genes: hindlimb digit 1 metatarsus pre-cartilage condensation (2); hindlimb digit 2 metatarsus pre-cartilage condensation (2); hindlimb digit 3 metatarsus pre-cartilage condensation (2); hindlimb digit 4 metatarsus pre-cartilage condensation (2); hindlimb digit 5 metatarsus pre-cartilage condensation (2)
